Gene set: mantle zone of PSPa
Species: Mus musculus
Database: Enrichr library Allen Brain Atlas
Set type: genes expressed above or below the brain average in a brain structure
Resource: http://www.brain-map.org/

Up-regulated or higher (301):
Aamp, Ache, Actbl2, Adamts13, Adcyap1, Adgrg1, Adgrg6, Adra2a, Alg2, Alk, Amhr2, Angel2, Ankrd2, Ap4m1, Hap1, Araf, Arhgap36, Arl10, Arl6, Armc2, Asb4, Ascl1, Asl, Aspn, Atp13a4,
B3galnt1, Baiap3, Bdh2, Bex4, Bloc1s3, Bmper, Brd1, Brd3, C12ORF10, C16ORF52, C1ORF198, C22ORF23, C3ar1, Calb2, Calcr, Camsap1, Carmil3, Cartpt, Cbln1, Cbx5, Ccdc78, Ccdc82, Cd177, Cd200, Cd200r1,
Cd5, Cd81, Cd8b1, Cd99l2, Cdc42ep2, Cdc7, Cdh3, Cdhr2, Cdk18, Cdk20, Cdkn2c, Chaf1a, Chrm5, Clca2, Cldn12, Cldnd2, Cnot10, Cog2, Col2a1, Col9a2, Colec11, Coq7, Ctxn2, Cwc15, Daam1,
Daxx, Ddx39b, Ddx55, Dlk1, Dmbx1, Dnajc13, Dock6, Dpt, Ece2, Ecel1, Edn3, Eif3m, Epm2aip1, Epo, Erp29, Erp44, Esyt3, Fah, FAM127C, Fam53a, Fbxo10, Fbxo17, Fbxw10, Fezf1, Fgfr3,
Fxyd6, Gabrg1, Gabrp, Gabrq, Gad2, Gal, Galr1, Get1, Gli3, Gnai2, Gpc3, Gpld1, Gpr101, Gpr50, Gpr62, Gps1, Gpx3, Gramd1a, Grb10, Gtf2h2, Ngb, Hc, Hcrt, Hdac11, Hdac7,
Hdc, Hook2, Icam4, Igf2, Il17f, Il27ra, Inpp5f, Isl1, Itih3, Jag1, KIAA0930, KIAA1024L, Klhl25, Kmt5c, Krt34, Lair1, Ldoc1, Lgals2, LOC728392, Lrat, Lrrc58, Luc7l, Ly96, Maged2, Magel2,
Mapt, Mbd6, Mesd, Mknk1, Morn1, Mpo, Mtif2, Mttp, N4bp1, N4bp2l1, Nags, Napepld, Ncam1, Ndn, Ndufa12, Nemp1, Nenf, Nfkb2, Nipal4, Nit2, Nkain2, Nme3, Nnat, Nova1, Npy2r,
Nr2c1, Nr5a1, Nrsn2, Nsfl1c, Nts, Nubpl, Nucb2, Or10v1, Ostc, Otp, Oxt, Pafah1b2, Pafah2, Pcca, Pcdh17, Pcsk1, Pcsk1n, Pcyox1, Pdia6, Pdyn, Peg10, Pfdn5, Pgap1, Phospho2, Pigl,
Pkp3, Plagl1, Pmch, Pnma8b, Pnoc, Podxl2, Poldip3, Prmt2, Qrfp, Rab27b, Ralb, Rasl12, Rbm27, Rcn1, Resp18, Retreg1, Rfc5, Rftn1, Rfx4, Rgs10, Rhbdd2, Rimklb, Ripk3, Rpl35a, Rpl3l,
Rpn2, Rps15, Rps21, Rps25, Rps26, Rtl5, Rxfp3, S100a13, Scarb2, Scg2, Sdc2, Selp, Shd, Slc12a4, Slc1a4, Slc22a15, Slc24a1, Slc25a15, Slc6a11, Slc7a6, Slc9a6, Smurf1, Spcs2, Spint2, Spon2,
Ssr1, Ssr4, Stard6, Stat5b, Stk31, Syt4, Tac2, Tacr3, Tecta, Tent5a, Timp2, Tkt, Tlr9, Tmbim6, Tmed10, Tmed4, Tmem176a, Tmem176b, Tmem183a, Tmx1, Tnrc6a, Top3a, Topbp1, Tppp3, Trh,
Trhr, Tro, Tubg2, Txndc5, Ucp1, Ufsp1, UGT1A4, Usp11, Vash2, Vat1, Vat1l, Vmo1, Vps11, Vsig8, Wdr6, Wee2, Wfdc5, Wsb1, Xpc, Zbtb5, Zcchc12, Zdbf2, Zdhhc20, ZNF483, ZNF519,
Zxdc

Down-regulated or lower (300):
A4gnt, Abca6, Abhd6, Abraxas1, Acbd5, Actr6, Adgra2, Ahdc1, Alg1, Aloxe3, Ampd1, Angptl4, Ankrd17, Anxa4, Apobr, Arhgap42, Arid5a, Asb11, Ascc1, Atg12, Atp10a, Bdkrb2, Best2, Bin3, Bmp5,
BOD1L1, Brd9, Brsk2, C11ORF86, C18ORF54, C1ORF115, C1ORF64, C3ORF58, C5ORF63, C9ORF116, C9ORF3, Ca5b, Ccdc126, Ccdc28b, Ccl25, CCL3L3, Ccna1, Ccr6, Cd14, Cd72, Cep72, Cfap251, Cfl1, Cflar, Cfp,
Chlsn, Chst14, Chst15, Cklf, Cldn14, Clec16a, Clec5a, Col18a1, Col4a6, Col5a3, Cops9, Csnk2a2, Cstf1, Ctnna2, Dars1, Ddx49, Dhps, Dhx16, Dio2, Dnase1l1, Dock3, Dpp3, Dppa2, Dpy19l2, Drc11,
Drc2, Dscam, Dusp12, Dvl3, Dync2i1, Eef1akmt2, Efhc1, Eif3k, Etfb, Exoc4, Exoc5, Fam8a1, Fbxl17, Fbxo24, Fbxo27, Fbxw7, Fibcd1, Filip1, Fmo4, Foxa2, Foxk2, Fpgt, Fundc1, Fut2, Fut7,
Fxyd3, Gcnt2, Gfod1, Gfral, Gipr, Glt1d1, Gnal, Golph3, Gpam, Gpkow, Gpr18, Grb14, Gspt1, Gtf2a1, Gtsf1l, Gzma, Heatr5a, Hif1an, Hk3, Hoxc4, Hps4, Ift46, Ing3, Ints5, Intu,
Irf4, Itga9, Jagn1, KIAA0196, KIAA1377, KIAA1614, Kif1c, Kif27, Kif9, Kpna2, Krt12, Krt35, Ksr1, Kyat3, Lamtor3, Larp4, Lats2, Lrp4, Lrrc52, Lrrtm3, Lsr, Bap1, Man1c1, Mbd2, Mccc1,
Mchr1, Mcm6, Mecr, Metap1, Minpp1, Mitf, Mix23, Mkks, Mlf1, Mllt10, Msh6, Mxd1, Mycbp, Mylpf, Myo5c, Mysm1, Naa50, Naf1, Nanog, Ncapd3, Ncbp1, Ndufa1, Ndufaf4, Nedd1, Nkpd1,
Nlrp4e, Npb, Nphp4, Nploc4, Nudt16l1, Nudt5, Nudt6, Nup133, Osm, Otc, Otop1, Pabir2, Pabpc5, Pacsin3, Paqr9, Pard3, Patj, Pcdha7, Pcdhga4, Pcgf3, Pcyt1a, Pex10, Pex26, Pgbd1, Phf7,
Pias3, Pigm, Pigo, Pih1d1, Pip4p2, Plac8l1, Pno1, Polh, Poll, Polr2g, Polrmt, Pop5, Ppargc1b, Ppp1r3d, Prdm4, Prkd2, Prps2, Ptk7, Pus7l, Pygm, Rab3ip, Rabep1, Rad52, Rapgef6, Rasa2,
Rb1cc1, Rbbp4, Rbmx, Rhpn1, Rnaseh1, Rnf20, Rnf222, Rnft2, Rpa1, Rwdd1, Sack1h, Saxo2, Selenoi, Septin5, Sh3rf3, Slc25a37, Slc25a40, SLC35E2B, Slc38a12, Slc71a2, Smoc2, Snx17, Snx31, Soat1, Acat2,
Spry3, Sstr5, Stt3b, Styxl2, Sucnr1, Suds3, Taf2, Taf5l, Tanc1, Tatdn3, Tbx22, Tcf12, Terf2, Tg, Tlk2, Tmed5, Tmed6, Tmem135, Tmem154, Tomm22, Tpcn1, Tprg1, Trim10, Trim16, Trim23,
Trim33, Trim37, Trim8, Triml1, Trmt61a, Trp53inp2, Tspyl5, Twist1, Ube2u, Ube3b, Ubqln3, Ubtd2, Umodl1, Utrn, Vamp5, Vax2, Vps25, Vps36, Wtap, Yeats4, Zfp382, Zkscan5, ZNF180, ZNF317, ZNF780B
